Organism: Homo sapiens
Source: miEAA, miRTarBase mature

microRNAs (7):
hsa-let-7c-5p, hsa-miR-320b, hsa-miR-615-3p, hsa-miR-484, hsa-miR-185-5p, hsa-miR-378a-3p, hsa-miR-320a-3p

microRNA set: UBA52
